cataract 3 multiple types
Xenopus laevis, Alliance of Genome Resources disease annotations

A cataract that has material basis in heterozygous mutation in the beta-B2-crystallin gene (CRYBB2) on chromosome 22q11.

Identifier: DOID:0110269
Synonyms: cataract 3 multiple types with or without microcornea; Cataract, Congenital, Blue Dot Type, 2; CTRCT3
Parent terms: is a autosomal dominant disease; is a cataract
Evidence codes: IEA electronic annotation

Associated genes (2):
- crybb2.L (crystallin beta B2 L homeolog): implicated via orthology, IEA based on CRYBB2 (Hsa)
- crybb2.S (crystallin beta B2 S homeolog): implicated via orthology, IEA based on CRYBB2 (Hsa)
